# endosomal transport

Organism: Macaca mulatta
Source: Gene Ontology annotations
Aspect: biological process
Evidence codes: IBA biological aspect of ancestor; IEA electronic annotation

The directed movement of substances mediated by an endosome, a membrane-bounded organelle that carries materials enclosed in the lumen or located in the endosomal membrane.

Genes annotated directly: involved in, IBA (15):
- ALS2 (alsin Rho guanine nucleotide exchange factor ALS2)
- ALS2CL (ALS2 C-terminal like)
- ARL8A (ADP ribosylation factor like GTPase 8A)
- ARL8B (ADP ribosylation factor like GTPase 8B)
- BLOC1S2 (biogenesis of lysosomal organelles complex 1 subunit 2)
- CLEC16A (C-type lectin domain containing 16A)
- EPS15 (epidermal growth factor receptor pathway substrate 15)
- EPS15L1 (epidermal growth factor receptor pathway substrate 15 like 1)
- ITSN1 (intersectin 1)
- ITSN2 (intersectin 2)
- LOC694628 (annexin A8)
- RAB31 (RAB31, member RAS oncogene family)
- REPS1 (RALBP1 associated Eps domain containing 1)
- REPS2 (RALBP1 associated Eps domain containing 2)
- ZFYVE9 (zinc finger FYVE-type containing 9)

Genes annotated directly: involved in, IBA; IEA (8):
AP5B1, AP5S1, SNX18, SNX33, SNX9, TMCC1, WASHC4, ZFYVE16

Genes annotated directly: involved in, IEA (27):
ABCA1, ANKFY1, AP5Z1, ARHGAP1, BLOC1S6, CDC50A, CDC50B, CORO1C, DPY30, LAMTOR1, LOC695887, MYO5B, PICALM, RAB10, RAB13, RAB35, RAB5B, SGSM3, SNX1, SNX2, SNX27, SNX32, SNX5, SNX6, TOM1,
VTI1A, WIPI1

Genes annotated directly: involved in, IEA; IBA (4):
SNAPIN, VPS16, AP5M1, RAB22A

Further genes annotated to more specific terms (177):
A0A1D5QGH4, A0A1D5QK65, A0A1D5RHB2, A0A5F8A6J7, AKTIP, ANKRD27, ANKRD50, AP3D1, ARF6, ARL1, ARL4C, ATG14, ATP6AP1, BECN1, BLTP3A, BLTP3B, CCDC22, CCDC93, CHMP2A, CHMP2B, CHMP4B, CHMP4C, CHMP5, CHMP6, CHMP7,
CLN5, CLTC, CLTCL1, CMTM6, DCTN1, DENND10, DENND1A, DENND1B, DENND1C, DENND2A, DENND5A, DMXL1, DMXL2, DNAJC13, DOP1A, DOP1B, DYNC1LI1, EHBP1, EHBP1L1, EHD1, EHD2, EHD3, EHD4, EMP2, ENTR1,
EPHX4, EVI5, FHIP1B, GBF1, GCC2, GGA1, GRIP1, GRIP2, HEATR5A, HEATR5B, HGS, HOOK1, HOOK2, HOOK3, LAPTM4B, LEPROTL1, LMTK2, LOC719082, LRRC7, LYST, MICALL1, MON2, MVB12A, NSG1, PDCD6IP,
PHETA2, PIK3C3, PIK3R4, PIKFYVE, PLEKHA3, PLEKHA8, PREPL, PTPN23, RAB11A, RAB11B, RAB11FIP3, RAB11FIP4, RAB12, RAB14, RAB17, RAB27A, RAB41, RAB6A, RAB6B, RAB7A, RAB7B, RAB8A, RAB8B, RAB9A, RAB9B,
RBSN, RGP1, RHOBTB3, RIC1, RNF126, RUFY1, RUFY4, SEC16A, SEC23A, SGSM2, SLC66A2, SNAP23, SNF8, SNTB2, SNX12, SNX16, SNX17, SNX3, SNX30, SNX31, SNX4, SNX7, SNX8, SORL1, SORT1,
STAM, STX10, STX16, STX5, STX6, STX8, TBC1D10A, TBC1D10B, TBC1D10C, TBC1D14, TBC1D17, TBC1D23, TBC1D5, TMEM50A, TMEM50B, TMEM87A, TMF1, TRAPPC10, TRAPPC2, TRAPPC2L, TRAPPC9, TRIM27, UBE2O, UBXN6, VAMP3,
VAMP4, VCP, VPS13B, VPS25, VPS26A, VPS26B, VPS26C, VPS28, VPS29, VPS35, VPS35L, VPS36, VPS39, VPS4A, VPS4B, VPS50, VPS51, VPS52, VPS53, VPS54, VTA1, VTI1B, WASHC1, WDR81, WDR91,
WIPF3, YKT6

Identifier: GO:0016197
Synonyms: endosome localisation
Parent terms: is a vesicle-mediated transport; is a intracellular transport
Child terms with annotated genes: endocytic recycling (73); endosome transport via multivesicular body sorting pathway (29); retrograde transport, endosome to Golgi (89); vesicle-mediated transport between endosomal compartments (21); synaptic vesicle endosomal processing (5)
